desquamative interstitial pneumonia
Mus musculus, Alliance of Genome Resources disease annotations

An idiopathic interstitial pneumonia that is characterized by the accumulation of bronchiolocentric alveolar macrophages in alveolar spaces and interstitial inflammation and involves mild bronchiolar fibrosis and chronic inflammation.

Identifier: DOID:0050158
Synonyms: DIP; familial desquamative interstitial pneumonia; familial desquamative interstitial pneumonitis; ILD, DESQUAMATIVE; Interstitial Lung Disease, Desquamative; RBILD
Parent terms: is a idiopathic interstitial pneumonia; is a interstitial lung disease; is a genetic disease
Evidence codes: TAS traceable author statement

Associated genes (1):
- Sftpc (surfactant associated protein C): implicated, TAS (Sftpc<tm1Swg>) PMID:12519727
